Phenotype: Increased muscle fatiguability
Species: Homo sapiens
Database: Human Phenotype Ontology gene annotations
Description: An abnormal, increased fatiguability of the musculature.
Identifier: HP:0003750
Parent terms: is a Abnormal muscle physiology
Child terms with annotated genes: Exercise-induced muscle fatigue (12)

Genes with this phenotype in their diseases (8):
- AMPD1 (adenosine monophosphate deaminase 1): myopathy due to myoadenylate deaminase deficiency (OMIM:615511)
- CAV3 (caveolin 3): isolated elevated serum creatine phosphokinase levels (OMIM:123320)
- CHRND (cholinergic receptor nicotinic delta subunit): congenital myasthenic syndrome 3C (OMIM:616323, 1/1)
- DMGDH (dimethylglycine dehydrogenase): Dimethylglycine dehydrogenase deficiency (ORPHA:243343, very frequent); dimethylglycine dehydrogenase deficiency (OMIM:605850)
- RRM2B (ribonucleotide reductase regulatory TP53 inducible subunit M2B): progressive external ophthalmoplegia with mitochondrial DNA deletions, autosomal dominant 5 (OMIM:613077)
- SERPINA6 (serpin family A member 6): corticosteroid-binding globulin deficiency (OMIM:611489)
- STIM1 (stromal interaction molecule 1): Stormorken syndrome (OMIM:185070)
- TMEM126B (transmembrane protein 126B): mitochondrial complex I deficiency, nuclear type 29 (OMIM:618250, 3/3)

Further genes annotated to more specific terms (11):
SLC16A1, KCNJ18, KCNE3, GABRA3, DBH, PFKM, PGK1, SCN4A, CACNA1S, TRAPPC11, AMPD3
